viral budding from plasma membrane
Homo sapiens, Gene Ontology annotations

A viral budding that starts with formation of a curvature in the host plasma membrane around which the virion particle assembles.

Identifier: GO:0046761
Synonyms: plasma membrane viral budding; virus budding from plasma membrane; virus budding from plasma membrane by viral capsid envelopment
Parent terms: is a non-lytic viral release; is a viral budding
Aspect: biological process
Evidence codes: IDA direct assay; IEA electronic annotation; IMP mutant phenotype

Genes annotated directly (14):
- CHMP1B (charged multivesicular body protein 1B): involved in, IDA PMID:24878737; IEA
- CHMP5 (charged multivesicular body protein 5): involved in, IDA PMID:24878737; IEA
- CHMP6 (charged multivesicular body protein 6): involved in, IDA PMID:24878737; IEA
- CHMP7 (charged multivesicular body protein 7): involved in, IDA PMID:24878737; IEA
- CHMP2A (charged multivesicular body protein 2A): involved in, IMP in interaction with taxon 11676 PMID:14505570; IDA PMID:24878737; IEA
- CHMP4C (charged multivesicular body protein 4C): involved in, IMP in interaction with taxon 11676 PMID:14505570; IDA PMID:24878737; IEA
- VPS4A (vacuolar protein sorting 4 homolog A): involved in, IMP PMID:16193069; IMP in interaction with taxon 11676 PMID:16193069; IMP in interaction with taxon 1570291 PMID:17940959; IEA
- CHMP4BP1 (charged multivesicular body protein 4B pseudogene 1): involved in, IEA
- CHMP3 (charged multivesicular body protein 3): involved in, IMP in interaction with taxon 11676 PMID:14505570; IDA PMID:24878737; IEA
- CHMP2B (charged multivesicular body protein 2B): involved in, IDA PMID:24878737; IEA
- CHMP1A (charged multivesicular body protein 1A): involved in, IDA PMID:24878737; IEA
- CHMP4B (charged multivesicular body protein 4B): involved in, IMP in interaction with taxon 11676 PMID:14505570; IDA PMID:24878737; IEA
- CHMP4A (charged multivesicular body protein 4A): involved in, IDA PMID:24878737; IEA
- VPS4B (vacuolar protein sorting 4 homolog B): involved in, IMP in interaction with taxon 11676 PMID:14505570; IMP PMID:16193069; IMP in interaction with taxon 11676 PMID:16193069; IMP in interaction with taxon 1570291 PMID:17940959; 1 more

Complexes and other annotated entities (2):
- ESCRT-III complex: involved in, IDA PMID:24878737
- VPS4A/B complex: involved in, IMP PMID:16193069
